# ESSENTIAL HYPERTENSION (TIME TO EVENT)

Organism: Homo sapiens
Source: Enrichr library GWAS Catalog 2025
Set type: genes mapped to variants associated with a trait
Resource: https://www.ebi.ac.uk/gwas

Genes (29):
- ANTXR2 (ANTXR cell adhesion molecule 2)
- B3GLCT (beta 3-glucosyltransferase)
- BAHCC1 (BAH domain and coiled-coil containing 1)
- CHEK2 (checkpoint kinase 2)
- CHP1 (calcineurin like EF-hand protein 1)
- DNAJC1 (DnaJ heat shock protein family (Hsp40) member C1)
- FOXC1 (forkhead box C1)
- GUCY1A1 (guanylate cyclase 1 soluble subunit alpha 1)
- GXYLT1 (glucoside xylosyltransferase 1)
- HERPUD2 (HERPUD family member 2)
- HSD17B12 (hydroxysteroid 17-beta dehydrogenase 12)
- ILRUN (inflammation and lipid regulator with UBA-like and NBR1-like domains)
- MAP9 (microtubule associated protein 9)
- MRAS (muscle RAS oncogene homolog)
- MTMR9 (myotubularin related protein 9)
- NME9 (NME/NM23 family member 9)
- OR4B1 (olfactory receptor family 4 subfamily B member 1)
- OR4C3 (olfactory receptor family 4 subfamily C member 3)
- OR4C45 (olfactory receptor family 4 subfamily C member 45 (gene/pseudogene))
- OR4X2 (olfactory receptor family 4 subfamily X member 2)
- PCDH18 (protocadherin 18)
- PPP1R3B (protein phosphatase 1 regulatory subunit 3B)
- PRDM8 (PR/SET domain 8)
- PURG (purine rich element binding protein G)
- REXO1 (RNA exonuclease 1 homolog)
- RXFP2 (relaxin family peptide receptor 2)
- SALL1 (spalt like transcription factor 1)
- SLC22A1 (solute carrier family 22 member 1)
- UNC79 (unc-79 subunit of NALCN channel complex)
